Organism: Macaca mulatta
Source: Gene Ontology annotations
Aspect: molecular function
Evidence codes: IBA biological aspect of ancestor; IEA electronic annotation

Genes annotated directly (1):
- ADK: enables, IEA; IBA

GO term: adenosine kinase activity
Catalysis of the reaction: ATP + adenosine = ADP + AMP.
Identifier: GO:0004001
Synonyms: adenosine 5-phosphotransferase activity
Parent terms: is a nucleoside kinase activity
